Organism: Canis lupus familiaris
Source: Gene Ontology annotations
Aspect: molecular function
Evidence codes: IEA electronic annotation

Genes annotated directly (1):
- SLC38A7 (solute carrier family 38 member 7): enables, IEA

GO term: L-asparagine:sodium symporter activity
Enables the transfer of a solute or solutes from one side of a membrane to the other according to the reaction: L-asparagine(out) + Na+(out) = L-asparagine(in) + Na+(in).
Identifier: GO:0140901
Synonyms: asparagine:sodium symporter activity; sodium:asparagine symporter activity; sodium:L-asparagine symporter activity
Parent terms: is a neutral L-amino acid:sodium symporter activity; is a L-asparagine transmembrane transporter activity; is a alanine:sodium symporter activity
